# GO0040016 embryonic cleavage

Organism: Homo sapiens
Source: miEAA, miRWalk GO mature

microRNAs (19):
hsa-let-7b-5p, hsa-miR-10a-5p, hsa-miR-1226-3p, hsa-miR-124-3p, hsa-miR-149-5p, hsa-miR-151a-3p, hsa-miR-17-5p, hsa-miR-186-5p, hsa-miR-18a-3p, hsa-miR-192-5p, hsa-miR-193b-3p, hsa-miR-21-5p, hsa-miR-215-5p, hsa-miR-24-3p, hsa-miR-26b-5p, hsa-miR-484, hsa-miR-7-5p, hsa-miR-708-5p, hsa-miR-99a-5p
